microRNA set: Rhabdomyosarcoma
Species: Homo sapiens
Database: miEAA, miRWalk Diseases mature

microRNAs (5):
- hsa-miR-206
- hsa-miR-1-3p
- hsa-miR-485-3p
- hsa-miR-183-5p
- hsa-miR-185-5p
